lncap
Homo sapiens, Harmonizome dataset Phosphosite Textmining Biological Term Annotations

Human prostate carcinoma, established from the left supraclavicular lymph node metastasis from a 50-year-old man with prostate carcinoma in 1977; cells were described to be androgen-sensitive. (Experimental Factor Ontology, EFO_0002071)

Set type: biological term
Association: protein-biological term associations by occurrence of biological term in abstracts of publications describing phosphosite on protein
Measurement: association by text-mining

Genes (54):
ABI1, AKT1, AKT2, AKT3, ANXA1, ANXA2, AR, ATM, BAD, BCL2, BIRC5, CAMK1, CDK2, CHEK1, CHEK2, CHUK, CREB1, ERBB2, FADD, GSK3A, GSK3B, H2AX, H3-3A, H3C1, HSPB1,
IKBKG, ITPR1, JUN, MAP2K1, MAPK1, MAPK14, MAPK3, MAPK8, MDM2, NCOA1, NFKBIA, NKX3-1, PFKFB2, PRL, PTK2, PXN, RAF1, RB1, RELA, SHC1, SP1, SRC, STAT3, STK4, SYTL1,
TNK2, TP53, WWOX, YBX1
